Gene set: MP_DECREASED_THYMOCYTE_NUMBER
Species: Mus musculus
Database: MSigDB 2026.2.Mm, Mammalian Phenotype Ontology
Description: fewer than expected number of immature T cells located in the thymus
Exact source: MP:0000715

Members (126):
Abl1, Apex2, Arhgap45, Atm, Bcl10, Bcl11a, Bcl2, Bmi1, Braf, Cacybp, Casp3, Ccl21a, Ccr9, Cd247, Cd3g, Cd5l, Cd8b1, Cdk6, Col10a1, Coro1a, Crebbp, Crip3, Cux1, Cyrib, Dclre1c,
Dmtf1, Dnmt3b, E2f4, Elk4, Ep300, Esr1, Ets1, Fli1, Fos, Foxn1, Foxp3, Fyb1, Gabpa, Gata3, Gfi1, Gimap3, Grap2, Hax1, Id3, Ikzf1, Il2rg, Il6st, Il7, Il7r, Ing1,
Inpp5d, Jak1, Jak3, Kit, Kitl, Klf13, Kmt2e, Lair1, Lat, Lck, Lcp2, Lig4, Lrrc8a, Maml1, Mcm4, Mdm2, Msi2, Mtor, Myb, Ncaph2, Nfkbia, Nhej1, Nlk, Notch1, Notch3,
Patz1, Pax1, Pcgf2, Phf20, Pik3cg, Pole3, Polg, Prkch, Prkcq, Prkdc, Ptcra, Ptpn2, Ptpn6, Ptprc, Rag2, Rap1gds1, Rasgrp1, Rassf5, Ripk1, Rnf8, Rorc, Runx1, Runx2, Satb1, Serpini2,
Snrnp40, Socs1, Spi1, Spns2, Stat3, Stat5a, Stat5b, Sting1, Syk, Tacc3, Tcf12, Themis, Tle4, Traf2, Traf3, Traf3ip3, Tsc22d3, Tusc2, Twsg1, Vav1, Wipf1, Wnt1, Wnt4, Xrcc6, Zbtb1,
Zeb1
